# Transient erythroblastopenia of childhood

Organism: Homo sapiens
Source: DisGeNET, all sources
Class: Disease or Syndrome

Score below 0.1, mostly text-mined (23):
TEC CPT1A CTNNB1 EPAS1 FGF2 FOXO3 GSK3B HIF1A IL3RA IL18 SMAD4 KITLG PPARA RPS19 STC1 TERT TP53 PPARGC1A SIRT3 RHOT1 JAM3 MIR145 MIR214

UMLS: C0238478
